# mutation frequency: decreased

Organism: Saccharomyces cerevisiae S288C
Source: Saccharomyces Genome Database phenotype annotations

The frequency with which mutations occur.

Genes whose perturbation gives this phenotype (43):
- NFI1 (SUMO ligase NFI1): null, classical genetics, decreased rate of gross chromosomal rearrangement (GCR) PMID:18585101
- SEM1 (proteasome regulatory particle lid subunit SEM1): null, systematic mutation set PMID:22363205
- RAD1 (ssDNA endodeoxyribonuclease RAD1): reduction of function, classical genetics, UV, decreased reversion of arg4-17 PMID:6752657
- AZF1 (Azf1p): overexpression, classical genetics, anti-mutator; 16.9-fold reduction in spontaneous mutagenesis in a strain induced to form heritable b PMID:42263676
- TEL1 (DNA-binding protein kinase TEL1): null, classical genetics, decreased rate of gross chromosomal rearrangement (GCR) PMID:18585101
- PSP1 (Psp1p): overexpression, classical genetics, anti-mutator; ~3.5-fold reduction (Log2) in spontaneous mutagenesis in a strain induced to form heri PMID:42263676
- RAD5 (DNA helicase RAD5): null, classical genetics, UV (5J/m2), decreased UV-induced reversion of several ochre alleles PMID:1324406
- MGA1 (Mga1p): overexpression, classical genetics, anti-mutator; ~17.5-fold reduction in spontaneous mutagenesis in a strain induced to form heritable  PMID:42263676
- PHO23 (Pho23p): null, systematic mutation set PMID:22363205
- MMS2 (E2 ubiquitin-conjugating protein MMS2): null, classical genetics, UV (40J/m2), close to, but slightly lower than wild-type PMID:33128582
- REV3 (DNA-directed DNA polymerase): reduction of function, classical genetics, UV PMID:6381967; null, classical genetics, deletion suppresses spontaneous and UV-induced mitochondrial microsatellite instability PMID:17689152; reduction of function, classical genetics, one third as efficient as wt at introducing mutations at the CAN1 locus following 60 J/m2 UVC irradi PMID:27481099; 3 more
- KAP95 (karyopherin beta): overexpression, classical genetics, anti-mutator; ~4.86-fold reduction (Log2) in spontaneous mutagenesis in a strain induced to form her PMID:42263676
- SIZ1 (SUMO ligase SIZ1): null, classical genetics, decreased rate of gross chromosomal rearrangement (GCR) PMID:18585101
- PSE1 (importin PSE1): null, systematic mutation set PMID:22363205
- REV1 (deoxycytidyl transferase): reduction of function, classical genetics, UV PMID:6381967; null, classical genetics, deletion suppresses spontaneous and UV-induced mitochondrial microsatellite instability PMID:17689152; null, classical genetics, significant reduction in de novo mutation rate in URA3, downstream of homopolymeric run of 14 guanin PMID:27386516
- MMS21 (SUMO ligase MMS21): reduction of function, heterozygous diploid, UVC PMID:18437386
- MSH2 (mismatch repair ATPase MSH2): reduction of function, classical genetics PMID:33848333
- HDA3 (Hda3p): null, systematic mutation set PMID:22363205
- SPO11 (DNA topoisomerase (ATP-hydrolyzing)): null, homozygous diploid, CAN1 forward mutation assay, decreased during meiosis PMID:31932974
- SCH9 (serine/threonine protein kinase SCH9): null, classical genetics, slight decrease in the age-dependent increase of mutation frequency PMID:19424415
- EST2 (telomerase reverse transcriptase): null, classical genetics, decreased rate of gross chromosomal rearrangement (GCR) PMID:18585101
- YCK3 (casein kinase YCK3): overexpression, classical genetics, anti-mutator; ~3.5-fold reduction (Log2) in spontaneous mutagenesis in a strain induced to form heri PMID:42263676
- RAD52 (recombinase RAD52): null, classical genetics PMID:27026700; null, classical genetics, marked reduction repeat expansion using a construct with a homopolymeric run of 14 guanines (G14) in PMID:27386516
- CDC8 (bifunctional thymidylate/uridylate kinase): reduction of function, classical genetics, UV (25J/m2) PMID:45608
- IMP2 (endopeptidase catalytic subunit): null, systematic mutation set PMID:22363205
- MPH1 (3'-5' DNA helicase): overexpression, classical genetics, anti-mutator; ~1.9-fold reduction (Log2) in spontaneous mutagenesis in a strain induced to form heri PMID:42263676
- TOR1 (phosphatidylinositol kinase-related protein kinase TOR1): null, classical genetics, slight decrease in the age-dependent increase of mutation frequency PMID:19424415
- YIP3 (Yip3p): null, systematic mutation set PMID:22363205
- SIN3 (transcriptional regulator SIN3): null, systematic mutation set PMID:22363205; null, classical genetics, 7.4-fold decrease in the spontaneous mutation rate using a CAN1 forward mutation assay PMID:40083394
- STE5 (Ste5p): overexpression, classical genetics, anti-mutator; ~2.2-fold reduction (Log2) in spontaneous mutagenesis in a strain induced to form heri PMID:42263676
- APE1 (metalloaminopeptidase APE1): null, classical genetics, after 24 hours of treatment with cadmium (48 uM) PMID:18716881
- REV7 (Rev7p): unspecified, classical genetics PMID:3897794; null, classical genetics, deletion suppresses spontaneous and UV-induced mitochondrial microsatellite instability PMID:17689152
- CDC7 (serine/threonine protein kinase CDC7): reduction of function, classical genetics, UV, decreased reversion of lys2-1 allele in response to UV PMID:3275871; reduction of function, classical genetics, UV, decreased reversion of arg4-17 PMID:6752657
- EST1 (Est1p): null, classical genetics, decreased rate of gross chromosomal rearrangement (GCR) PMID:18585101
- RAD6 (E2 ubiquitin-conjugating protein RAD6): reduction of function, classical genetics, UV PMID:6381967
- MEF1 (Mef1p): null, systematic mutation set PMID:22363205
- MRX1 (Mrx1p): null, systematic mutation set PMID:22363205
- MRX20 (Mrx20p): null, systematic mutation set PMID:22363205
- RBS1 (Rbs1p): overexpression, classical genetics, anti-mutator; ~3.1-fold reduction (Log2) in spontaneous mutagenesis in a strain induced to form heri PMID:42263676
- POL32 (DNA polymerase delta subunit POL32): null, classical genetics, decreased rate of gross chromosomal rearrangement (GCR) PMID:18585101; overexpression, classical genetics, anti-mutator; ~1.5-fold reduction (Log2) in spontaneous mutagenesis in a strain induced to form heri PMID:42263676
- SHE4 (She4p): null, systematic mutation set PMID:22363205
- IXR1 (DNA-binding transcription repressor IXR1): null, classical genetics, UV irradiation, UV light induced mutagenesis is reduced relative to wild type PMID:20734765
- EST3 (telomerase subunit EST3): null, classical genetics, decreased rate of gross chromosomal rearrangement (GCR) PMID:18585101

Further genes annotated to more specific terms (11):
RNR4 RAD17 APN1 ADE12 RAD9 APN2 OGG1 RAD51 NUC1 RAD18 PSO2

Child terms with annotated genes: mutation frequency: decreased (astaxanthin) (5); mutation frequency: decreased (4-nitroquinoline N-oxide) (7); mutation frequency: decreased (ethyl methanesulfonate) (3); mutation frequency: decreased (nitrous acid) (2); mutation frequency: decreased (mechlorethamine) (3); mutation frequency: decreased (3-(ethoxycarbonyl)psoralen) (3); mutation frequency: decreased (methoxsalen) (3); mutation frequency: decreased (antimycin A) (1); mutation frequency: decreased (N(6)-hydroxyadenine) (1); mutation frequency: decreased (hydrogen peroxide) (1)
